hercynylcysteine sulfoxide lyase activity (ergothioneine-forming)
Aspergillus nidulans FGSC A4, Gene Ontology annotations

Catalysis of the reaction: hercynylcysteine sulfoxide + 2H+ = ergothioneine + pyruvate + ammonium.

Identifier: GO:1990411
Parent terms: is a carbon-sulfur lyase activity
Aspect: molecular function
Evidence codes: IBA biological aspect of ancestor

Genes annotated directly (1):
- ANIA_06227 (putative aminotransferase family protein (LolT)): enables, IBA
